GO0005212 structural constituent of eye lens
Homo sapiens, miEAA, miRWalk GO mature

microRNAs (18):
hsa-let-7b-5p hsa-let-7f-5p hsa-miR-1-3p hsa-miR-124-3p hsa-miR-1301-3p hsa-miR-138-5p hsa-miR-16-5p hsa-miR-17-3p hsa-miR-17-5p hsa-miR-26b-5p hsa-miR-30a-5p hsa-miR-30c-5p hsa-miR-320a-3p hsa-miR-335-5p hsa-miR-34a-5p hsa-miR-3605-3p hsa-miR-615-3p hsa-miR-9-5p
